Organism: Homo sapiens
Source: DSigDB
Evidence: approved drug, PubChem bioassay activity

Targets (21):
- ABCB1 (ATP binding cassette subfamily B member 1)
- AHR (aryl hydrocarbon receptor): AhR Potency (uM) 1.87068 uM; Potency 4.522 uM; AhR Potency (uM) 14.2208 uM; Potency 34.3762 uM
- APP (amyloid beta precursor protein)
- AR (androgen receptor): Ratio Potency (uM) 0.256454 uM; Ratio Potency (uM) 0.275357 uM
- ATAD5 (ATPase family AAA domain containing 5): Potency 3.592 uM; ATAD5 Potency (uM) 4.18792 uM; Potency 6.859 uM; Potency 8.8766 uM
- CYP1A2 (cytochrome P450 family 1 subfamily A member 2)
- ESR1 (estrogen receptor 1): Potency 2.0199 uM
- GMNN (geminin DNA replication inhibitor): Potency 0.4528 uM; Potency 0.5081 uM; Potency 0.7308 uM; Potency 0.8199 uM
- HSPB1 (heat shock protein family B (small) member 1): Ratio Potency (uM) 16.7198 uM; Potency 21.8724 uM; Ratio Potency (uM) 21.9567 uM
- HTR1E (5-hydroxytryptamine receptor 1E)
- JAK2 (Janus kinase 2)
- KLF5 (KLF transcription factor 5)
- MCHR1 (melanin concentrating hormone receptor 1)
- NPBWR1 (neuropeptides B and W receptor 1)
- NR1H4 (nuclear receptor subfamily 1 group H member 4): Potency 3.8895 uM
- PPARG (peroxisome proliferator activated receptor gamma)
- STK33 (serine/threonine kinase 33)
- TDP1 (tyrosyl-DNA phosphodiesterase 1): Potency 0.0508 uM; Potency 0.1276 uM; Potency 0.3162 uM; Potency 0.3264 uM
- TP53 (tumor protein p53): Potency 0.3064 uM; Potency 0.3201 uM; Ratio Potency (uM) 0.369685 uM; Ratio Potency (uM) 0.416478 uM
- TUBB (tubulin beta class I)
- VDR (vitamin D receptor)

Compound: albendazole
